Set: antioxidant
Species: Homo sapiens
Database: Harmonizome dataset Phosphosite Textmining Biological Term Annotations
Description: A substance that opposes oxidation or inhibits reactions brought about by dioxygen or peroxides. In European countries, E-numbers for permitted antioxidant food additives are from E 300 to E 324. (Chemical Entities of Biological Interest Ontology, CHEBI_22586)
Set type: biological term
Association: protein-biological term associations by occurrence of biological term in abstracts of publications describing phosphosite on protein
Measurement: association by text-mining

Genes (49):
- RELA (RELA proto-oncogene, NF-kB subunit)
- ATM (ATM serine/threonine kinase)
- JUND (JunD proto-oncogene, AP-1 transcription factor subunit)
- NFE2L2 (NFE2 like bZIP transcription factor 2)
- PTK2B (protein tyrosine kinase 2 beta)
- PRDX2 (peroxiredoxin 2)
- AKT1 (AKT serine/threonine kinase 1)
- CDK1 (cyclin dependent kinase 1)
- INSR (insulin receptor)
- MAPK14 (mitogen-activated protein kinase 14)
- CUL3 (cullin 3)
- JAK1 (Janus kinase 1)
- NEFL (neurofilament light chain)
- STAT1 (signal transducer and activator of transcription 1)
- GAP43 (growth associated protein 43)
- NOS3 (nitric oxide synthase 3)
- KEAP1 (kelch like ECH associated protein 1)
- FOXO1 (forkhead box O1)
- NFE2L1 (NFE2 like bZIP transcription factor 1)
- SRC (SRC proto-oncogene, non-receptor tyrosine kinase)
- STAT3 (signal transducer and activator of transcription 3)
- MAPK1 (mitogen-activated protein kinase 1)
- BACH1 (BTB domain and CNC homolog 1)
- NFKBIA (NFKB inhibitor alpha)
- JAK2 (Janus kinase 2)
- BLVRA (biliverdin reductase A)
- CHUK (component of inhibitor of nuclear factor kappa B kinase complex)
- ESR1 (estrogen receptor 1)
- BAD (BCL2 associated agonist of cell death)
- IKBKG (inhibitor of nuclear factor kappa B kinase regulatory subunit gamma)
- SOD2 (superoxide dismutase 2)
- SHC1 (SHC adaptor protein 1)
- BRCA1 (BRCA1 DNA repair associated)
- ACADVL (acyl-CoA dehydrogenase very long chain)
- TP53 (tumor protein p53)
- PDE4D (phosphodiesterase 4D)
- PRKD1 (protein kinase D1)
- MAPK3 (mitogen-activated protein kinase 3)
- CREB1 (cAMP responsive element binding protein 1)
- MAPK8 (mitogen-activated protein kinase 8)
- CEBPB (CCAAT enhancer binding protein beta)
- MAP2K1 (mitogen-activated protein kinase kinase 1)
- GDPD5 (glycerophosphodiester phosphodiesterase domain containing 5)
- HSPB1 (heat shock protein family B (small) member 1)
- RPS6KB1 (ribosomal protein S6 kinase B1)
- FOXO3 (forkhead box O3)
- RBX1 (ring-box 1)
- EGFR (epidermal growth factor receptor)
- H2AX (H2A.X variant histone)
